GO term: MutSalpha complex
Species: Macaca mulatta
Database: Gene Ontology annotations
Description: A heterodimer involved in the recognition and repair of base-base and small insertion/deletion mismatches. In human the complex consists of two subunits, MSH2 and MSH6.
Identifier: GO:0032301
Synonyms: MSH2/MSH6 complex
Parent terms: is a mismatch repair complex; is a nuclear protein-containing complex
Aspect: cellular component
Evidence codes: IBA biological aspect of ancestor; IEA electronic annotation

Genes annotated directly (2):
- MSH2 (mutS homolog 2): part of, IEA; IBA
- MSH6 (mutS homolog 6): part of, IBA; IEA
